SNX2 (Homo sapiens): relations recorded in MSigDB transcription factor motif sets

SNX2 has its expression controlled by AR; ARNT; ELF1; MYC; SP1; SREBF1.